Disease: facioscapulohumeral muscular dystrophy 1
Species: Homo sapiens
Database: GenCC gene-disease validity submissions
Identifier: MONDO:0008030

Genes (1):
- DUX4 (double homeobox 4): limited (autosomal dominant, PanelApp Australia)
